termination of RNA polymerase II transcription, exosome-dependent
Candidozyma auris, Gene Ontology annotations

The process in which transcription of nonpolyadenylated RNA polymerase II transcripts is terminated; coupled to the maturation of the RNA 3'-end.

Identifier: GO:0030847
Synonyms: termination of RNA polymerase II transcription, poly(A)-independent; transcription termination from Pol II promoter, poly(A)-independent; transcription termination from Pol II promoter, RNA polymerase(A)-independent
Parent terms: is a termination of RNA polymerase II transcription
Aspect: biological process
Evidence codes: IEA electronic annotation

Genes annotated directly (2):
- B9J08_001396: acts upstream of or within, IEA
- B9J08_003915: acts upstream of or within, IEA
